Organism: Homo sapiens
Source: DisGeNET, all sources
Class: Finding

Score 0.1 to 0.3 (87):
ACAT1, ANG, ANXA11, APP, CFAP410, CACNA1A, CCNF, DAO, DCTN1, ECE1, EIF2S3, EIF4G1, EPHA4, ERBB4, AFF2, FUS, GBA1, GLE1, GNAS, GRN, HSD17B10, HTT, HNF4A, HNRNPA1, NDST1,
IGF1R, KCNJ11, NEFH, NEK1, PAK3, PRKN, PFN1, PODXL, PON1, PON2, PON3, PRKAR1A, PRPH, PSEN1, PSEN2, PTS, ATXN2, SNCA, SOD1, SORL1, SPAST, SUOX, ABCC8, HNF1A, TSHR,
UCHL1, UCP2, VCP, TAF15, SQSTM1, VAPB, GABBR2, MATR3, DNAJC6, FIG4, OPTN, ABCA7, TOMM40, DEAF1, PPARGC1A, PARK7, UNC13A, DNAJC13, TARDBP, CHMP2B, GIGYF2, HTRA2, TBK1, UBQLN2, PDE11A,
WAC, ADA2, TREM2, VPS13C, VPS35, GLT8D1, PINK1, LRRK2, NAGS, C9orf72, BRAT1, CHCHD10

Disease: Agitation, CTCAE 5.0
UMLS: C4552855
